Organism: Mus musculus
Source: miEAA, miRTarBase mature

microRNAs (5):
mmu-miR-466d-5p, mmu-miR-466f, mmu-miR-466i-5p, mmu-miR-466k, mmu-miR-466l-5p

microRNA set: Prdm8
